polyamine biosynthetic process
Aspergillus nidulans FGSC A4, Gene Ontology annotations

The chemical reactions and pathways resulting in the formation of polyamines, any organic compound containing two or more amino groups.

Identifier: GO:0006596
Synonyms: polyamine anabolism; polyamine biosynthesis; polyamine formation; polyamine synthesis
Parent terms: is a polyamine metabolic process; is a biogenic amine biosynthetic process
Child terms with annotated genes: spermidine biosynthetic process (2); putrescine biosynthetic process (3)
Aspect: biological process
Evidence codes: IEA electronic annotation

Genes annotated directly (2):
- ANIA_00687 (spermidine synthase): involved in, IEA
- ANIA_03846 (ornithine decarboxylase): involved in, IEA

Further genes annotated to more specific terms (3):
ANIA_06869, ANIA_07669, ANIA_08231
